Organism: Homo sapiens
Source: miEAA, NPInter mature

microRNAs (7):
- hsa-miR-211-3p
- hsa-miR-296-3p
- hsa-miR-326
- hsa-miR-328-3p
- hsa-miR-330-3p
- hsa-miR-342-3p
- hsa-miR-409-5p

microRNA set: NONHSAG026094
